Disease: Harel-Tora neurodevelopmental syndrome
Species: Danio rerio
Database: Alliance of Genome Resources disease annotations
Description: An autosomal dominant intellectual developmental disorder characterized by global developmental delay, hypotonia, delayed walking, variably impaired intellectual development with speech delay, and dysmorphic facial features that has material basis in heterozygous mutation in the ATXN7L3 gene on chromosome 17q21.
Identifier: DOID:0070711
Parent terms: is a autosomal dominant intellectual developmental disorder
Evidence codes: IEA electronic annotation

Associated genes (2):
- atxn7l3b (ataxin 7 like 3b): implicated via orthology, IEA based on ATXN7L3 (Hsa)
- atxn7l3a (ataxin 7 like 3a): implicated via orthology, IEA based on ATXN7L3 (Hsa)
